PLAU (Homo sapiens): relations recorded in curated interaction databases

PLAU interacts with ADAM28 (IntAct/BioGRID) [PMID 32296183]; ALAS1 (IntAct/BioGRID) [PMID 21988832]; ANG (IntAct) [PMID 24457100]; APP (IntAct) [PMID 32814053]; BTK (IntAct/BioGRID) [PMID 21988832]; CA6 (BioGRID) [PMID 33961781]; CEBPG (BioGRID) [PMID 23661758]; CFC1 (BioGRID) [PMID 33961781]; CST11 (BioGRID) [PMID 33961781]; CTSB (HPRD) [PMID 1900515]; CTSL (HPRD) [PMID 1551416]; DNASE1L1 (BioGRID) [PMID 33961781]; ELAVL1 (BioGRID) [PMID 14517288]; F2 (HPRD) [PMID 10996659]; FIBIN (BioGRID) [PMID 33961781]; FSTL4 (BioGRID) [PMID 33961781]; GPC1 (BioGRID) [PMID 27576135]; HGF (HPRD) [PMID 1334458]; IFI30 (BioGRID) [PMID 33961781]; IGF2R (HPRD) [PMID 9566979]; ISLR (BioGRID) [PMID 33961781]; KAT8 (BioGRID) [PMID 24953651]; KLK1 (BioGRID) [PMID 33961781]; KLRD1 (BioGRID) [PMID 33961781]; KRT31 (BIND) [PMID 8591045].
PLAU interacts with LRP2 (BioGRID/HPRD) [PMID 8344937]; LY86 (BioGRID) [PMID 33961781]; MFAP4 (BioGRID) [PMID 33961781]; MOCOS (IntAct/BioGRID) [PMID 26186194, 28514442, 33961781]; MYC (IntAct/BioGRID) [PMID 21988832, 35013218]; NID1 (HPRD) [PMID 1499567]; NUP35 (BioGRID) [PMID 32344865]; OIT3 (BioGRID) [PMID 33961781]; PDGFC (BioGRID) [PMID 22035541]; PDGFRA (BioGRID) [PMID 33961781]; PIK3CA (IntAct) [PMID 34591642]; PLAT (BioGRID/HPRD) [PMID 7721771]; PLAUR (IntAct/DIP/BioGRID/HPRD) [PMID 2544876, 3031025, 11501527, 16879932, 18376415, 19017363 and 2 more]; PLG (IntAct/HPRD) [PMID 3920216, 25978044]; POTEF (BioGRID) [PMID 33961781]; PPP4R4 (BioGRID) [PMID 26186194]; PRG2 (BioGRID) [PMID 33961781]; PRKD1 (IntAct/BioGRID) [PMID 31980649]; PTCH1 (BioGRID) [PMID 33961781]; RYBP (IntAct) [PMID 34316702]; SCAMP5 (BioGRID) [PMID 21163940]; SDF2L1 (BioGRID) [PMID 33961781]; SERPINA5 (BioGRID/HPRD) [PMID 2551064, 2752144]; SERPINB2 (BioGRID/HPRD) [PMID 2161846, 8388810, 33961781]; SERPINB6 (HPRD) [PMID 7548163].
PLAU interacts with SERPINE1 (IntAct/BioGRID/HPRD) [PMID 2161846, 2544876, 9184208, 9724020, 11266465, 22449964 and 1 more]; SERPINE2 (IntAct/BioGRID) [PMID 9184208, 26186194, 28514442, 33961781]; SERPINF2 (HPRD) [PMID 134998]; SFTPC (BioGRID) [PMID 33961781]; SLURP1 (IntAct/BioGRID) [PMID 25168896, 33961781]; ST14 (HPRD) [PMID 10962009]; TEX101 (BioGRID) [PMID 19017363]; VLDLR (HPRD) [PMID 11266465]; VTN (IntAct/DIP) [PMID 18376415]; YTHDC1 (BioGRID) [PMID 34048709].
PLAU is in a complex with IGF2R (CORUM) [PMID 10092105]; PLAUR (IntAct/CORUM) [PMID 1689240, 3920216, 10092105, 10722842, 14681455, 16456079 and 6 more]; PLG (CORUM) [PMID 10092105]; SERPINE1 (IntAct) [PMID 2503541, 8508955, 14681455, 21199867]; TGFB1 (CORUM) [PMID 10092105]; VTN (IntAct) [PMID 10722842, 14681455, 18376415, 24465541].